Compound: norfloxacin
Species: Homo sapiens
Database: DSigDB
Evidence: PubChem bioassay activity

Targets (5):
- EHMT2 (euchromatic histone lysine methyltransferase 2): Potency 8.9125 uM
- DRD1 (dopamine receptor D1)
- ABCB1 (ATP binding cassette subfamily B member 1)
- SLC5A7 (solute carrier family 5 member 7)
- MAP3K3 (mitogen-activated protein kinase kinase kinase 3)
